Organism: Homo sapiens
Source: miEAA, miRTarBase mature

microRNAs (2):
- hsa-miR-26b-5p
- hsa-miR-615-3p

microRNA set: RPA3
